Organism: Saccharomyces cerevisiae S288C
Source: Gene Ontology annotations
Aspect: cellular component
Evidence codes: IEA electronic annotation; IPI physical interaction

Genes annotated directly (2):
- MTR2 (Mtr2p): part of, IPI PMID:25618852; IPI with MEX67 PMID:9774696
- MEX67 (Mex67p): part of, IPI PMID:25618852; IPI with MTR2 PMID:9774696; IEA

GO term: nuclear RNA export factor complex
A protein complex that contains two proteins (know in several organisms, including Drosophila, as NXF1 and NXF2) and is required for the export of the majority of mRNAs from the nucleus to the cytoplasm; localized in the nucleoplasm and at both the nucleoplasmic and cytoplasmic faces of the nuclear pore complex; shuttles between the nucleus and the cytoplasm.
Identifier: GO:0042272
Synonyms: Mex67-Mtr2 complex; NXF1-NXT1 complex; TAP-p15 complex
Parent terms: is a nuclear protein-containing complex
